Francisella tularensis subsp. mediasiatica FSC147: curated Gene Ontology annotations
Source: UniProt-GOA
Evidence codes: ISS sequence or structural similarity

glycerol metabolic process (biological process, GO:0006071)
- glpK (Glycerol kinase): involved in, ISS

glycerol kinase activity (molecular function, GO:0004370)
- glpK: enables, ISS

protein homodimerization activity (molecular function, GO:0042803)
- hemF (Oxygen-dependent coproporphyrinogen-III oxidase): enables, ISS
